Phenotype: electrophoretic variant protein
Species: Caenorhabditis elegans
Database: WormBase phenotype annotations
Description: Any variation in the movement of a protein through a gel matrix when an electric field is applied compared to control.
Identifier: WBPhenotype:0000394
Parent terms: is a protein expression variant

Genes whose perturbation gives this phenotype (5):
- ges-1 (Gut esterase 1): (allele) WB:WBVar00000665; (allele) WB:WBVar00000667; (allele) WB:WBVar01473886
- hcf-1 (Host cell factor homolog hcf-1): (allele) WBPaper00032232
- pho-1 (Intestinal acid phosphatase): (allele) WB:WBVar00000672
- prg-1 (Piwi-like protein 1): (allele) WBPaper00031961
- glp-4 (Valine--tRNA ligase): (allele) WBPaper00031961
